# negative regulation of neutrophil activation

Organism: Rattus norvegicus
Source: Gene Ontology annotations
Aspect: biological process
Evidence codes: ISO sequence orthology; ISS sequence or structural similarity

Any process that stops, prevents or reduces the frequency, rate or extent of neutrophil activation.

Genes annotated directly (1):
- Grn (granulin precursor): involved in, ISS; ISO

Genes annotated directly: involved in, ISO (5):
Cd300a, Clec12a, Ptpn11, Ptpn6, Src

Identifier: GO:1902564
Synonyms: down regulation of neutrophil activation; down-regulation of neutrophil activation; downregulation of neutrophil activation
Parent terms: is a negative regulation of leukocyte activation; is a regulation of neutrophil activation
Regulates: negatively regulates neutrophil activation
